Organism: Homo sapiens
Source: miEAA, miRTarBase mature

microRNAs (39):
- hsa-miR-106a-5p
- hsa-miR-106b-5p
- hsa-miR-1228-3p
- hsa-miR-1234-3p
- hsa-miR-150-5p
- hsa-miR-17-5p
- hsa-miR-186-3p
- hsa-miR-19a-3p
- hsa-miR-20a-5p
- hsa-miR-20b-5p
- hsa-miR-302a-3p
- hsa-miR-302b-3p
- hsa-miR-302c-3p
- hsa-miR-302d-3p
- hsa-miR-302e
- hsa-miR-372-3p
- hsa-miR-373-3p
- hsa-miR-4731-5p
- hsa-miR-5089-5p
- hsa-miR-512-3p
- hsa-miR-519d-3p
- hsa-miR-520a-3p
- hsa-miR-520b-3p
- hsa-miR-520c-3p
- hsa-miR-520d-3p
- hsa-miR-520e-3p
- hsa-miR-520g-3p
- hsa-miR-520h
- hsa-miR-526b-3p
- hsa-miR-5589-5p
- hsa-miR-586
- hsa-miR-619-5p
- hsa-miR-6506-5p
- hsa-miR-6747-3p
- hsa-miR-6778-3p
- hsa-miR-7107-5p
- hsa-miR-758-3p
- hsa-miR-8087
- hsa-miR-93-5p

microRNA set: TLR7
